clotting
Homo sapiens, Harmonizome dataset GeneRIF Biological Term Annotations

The process in which a fluid solution, or part of it, changes into a solid or semisolid mass. (Gene Ontology, GO_0050817)

Set type: biological term
Association: gene-biological term associations from literature-supported statements describing functions of genes
Measurement: association by literature curation

Genes (22):
- RAPGEF1 (Rap guanine nucleotide exchange factor 1)
- GP6 (glycoprotein VI platelet)
- VWF (von Willebrand factor)
- F11 (coagulation factor XI)
- CCR2 (C-C motif chemokine receptor 2)
- F5 (coagulation factor V)
- F7 (coagulation factor VII)
- JAK2 (Janus kinase 2)
- TNF (tumor necrosis factor)
- CD40LG (CD40 ligand)
- TFPI (tissue factor pathway inhibitor)
- F2 (coagulation factor II, thrombin)
- F9 (coagulation factor IX)
- F8 (coagulation factor VIII)
- VKORC1 (vitamin K epoxide reductase complex subunit 1)
- KLKB1 (kallikrein B1)
- DAB2 (DAB adaptor protein 2)
- TFPI2 (tissue factor pathway inhibitor 2)
- PLG (plasminogen)
- F10 (coagulation factor X)
- APOH (apolipoprotein H)
- F3 (coagulation factor III, tissue factor)
